# PAX2 (paired box 2)

Organism: Homo sapiens
Source: ChEA3, GTEx co-expression library
Content: the 300 genes whose expression follows the factor's most closely across GTEx samples

Co-expressed genes (300):
CDH16, KCNJ1, SLC22A2, FXYD2, TMEM72, FXYD4, CYS1, LINC01320, AQP2, CLCNKB, LINC01159, TMEM213, KCP, BSND, SLC22A11, CCDC198, UMOD, PTH1R, CLCNKA, SLC12A1, FOXI1, DUSP9, SLC22A8, LINC02274, SLC22A6,
ATP6V0D2, AQP6, CLTRN, TMEM52B, TMEM174, SMIM32, PKHD1, SLC4A9, CLDN16, KIF12, LINC01788, PDZK1, EMX1, SLC17A3, SLC13A3, CLEC18C, SLC5A2, SLC5A10, NAT8, SLC34A1, DMRT2, SLC12A3, ATP6V0A4, ATP6V1G3, SLC22A12,
SLC17A1, CTSL3P, LINC02275, NPHS2, SLC6A18, TMEM207, LINC01762, PDZK1IP1, LINC01874, CLEC18B, CUBN, SLC6A13, MCCD1, HOXB6, LINC01671, MIOX, SLC5A12, KAAG1, RDH8, BKGD, SLC7A13, PTGER1, BBOX1, CRYAA, DCDC2,
RBP5, LINC02212, TMEM246-AS1, LINC01020, ABCA4, LINC01593, ADAMTS9-AS1, SLC47A2, OGDHL, SLC34A3, SLC16A4, LINC00845, CLCN5, TINAG, ATP6V1B1, FAM3D-AS1, IL17RB, LINC02294, PSKH2, LYG1, LINC01594, HOXD8, REN, LINC00871, CYP27B1,
ALX1, PODXL, NPHS1, TRPC7-AS2, SPP1, PRODH2, PAQR5, LY6L, LRP2, SLC22A13, CCDC148, RHBG, PTH2R, EGOT, WNK4, RNF212B, CA12, KLHDC7A, ACY1, FMO1, CLDN2, GATA3-AS1, KL, TRPV5, GALNT14,
PAPPA2, SLC6A12, ESRRB, AGMAT, DDC, SLC3A1, RAB11FIP3, WFDC2, UGT2B7, CALB1, LINC00671, TMEM139, HOXB5, CNDP2, PRKAB1, LHFPL3-AS2, SIM2, KIAA1191, CYP24A1, SLC16A5, TMEM252, ACY3, TSPAN33, PTPRO, COL4A3,
NYX, CRYL1, AGRN, CHRM3-AS1, SLC13A1, ZDHHC6, BICDL1, LHFPL3-AS1, LINC00645, GGT1, FIGNL2, HAVCR1, LINC00410, AIF1L, SIM1, CRYZ, HSD11B2, DHDH, DOCK8-AS1, PEPD, AGXT2, COL18A1-AS1, SLC23A3, LINC00839, SCIN,
CLNK, BCAM, NAT8B, AK4, TMEM101, ADGRF3, UNC5CL, LINC02121, LINC01928, LINC01976, PARD6B, GDF15, SLC22A24, DEFB1, COL4A4, C11orf52, ARHGAP8, HOGA1, SUCLG1, ESPNP, KIFC3, CDH6, RNF183, MUC20, GGACT,
CGNL1, SFXN2, MSRA, SGK2, UGT3A1, ALDH4A1, LINC02532, GLYAT, HOXD3, WDR72, ADGRF1, TRIM6, ACMSD, FCAMR, LINC01739, SLC2A9, INSRR, RASSF7, HOXB7, PIGQ, EVC, ASS1, ACSM2B, ARHGAP24, COA3,
LAMTOR5, ALDOB, OCIAD2, BHMT2, BDH2, ECHS1, ZNF44, BPHL, GLYATL1, POU3F3, FARP1, TCL6, AMACR, LINC02172, GALNT11, AFMID, GDF3, UPP2, KCNJ16, ACSM2A, BHMT, CMBL, RIPOR3, WSPAR, SMIM24,
STRA8, CLEC18A, LINC01758, ITGB6, STK32B, FOXI2, ARMC7, ATP1B1, LINC00113, CHDH, PFKL, GLS, OR2T10, TCN2, MOXD1, KCNH6, HOXB3, WNT9B, NHLRC4, FRG2C, RBBP8, LINC01014, EMCN, ARMH4, SVOPL,
LINC01555, SCNN1G, IRX1, MRPS6, SULT1C5P, TRPV4, MT1G, CTSD, MT1H, PCCA, SMIM34, LINC02068, FREM2, SLC36A2, GBA3, SLC2A11, CLDN8, SULT1C2, PCK1, HOXC-AS3, CTXN3, FOLR1, HOXB8, CRIPTO, LRATD2
